# Ovarian Neoplasms

Organism: Rattus norvegicus
Source: Rat Genome Database disease ontology annotations
Further genes annotated only to more specific terms: 11104
Evidence codes: IAGP association of genotype and phenotype; ISO sequence orthology

Tumors or cancer of the OVARY. These neoplasms can be benign or malignant. They are classified according to the tissue of origin, such as the surface EPITHELIUM, the stromal endocrine cells, and the totipotent GERM CELLS.

Genes annotated directly (203):
- Dyrk1b: ISO from CTD PMID:20857490
- Cdkn2b: ISO PMID:16000597
- Babam1: ISO from CTD PMID:20852633
- Msr1: disease progression, ISO PMID:17510407
- Pop4: ISO from CTD PMID:21397856
- Pdgfrb: ISO PMID:15791568
- Lhcgr (luteinizing hormone/choriogonadotropin receptor): ISO PMID:11994539
- Xiap: ISO PMID:19758744; ISO from CTD PMID:21442130
- Fhit: ISO PMID:9569038
- Macir: ISO from CTD PMID:30705370
- Prc1: ISO from CTD PMID:31043753
- Srsf1: ISO PMID:23748175
- Tiparp: ISO from CTD PMID:20852632
- Mtor: ISO from CTD PMID:20138251
- Hoxb9: ISO from CTD PMID:27182052
- Jmjd6: ISO from CTD PMID:30619488
- Pdgfra: ISO PMID:15791568 | disease progression, ISO PMID:8402626
- Rad50: ISO from ClinVar PMID:25741868
- Il11ra1: ISO from CTD PMID:11161848
- Prtfdc1: ISO from CTD PMID:17303177
- Mlh1: ISO from ClinVar PMID:16083711; ISO from CTD PMID:19032668
- Gadd45a: ISO from CTD PMID:17474084
- Map3k1: ISO from ClinVar
- Rb1: ISO from ClinVar PMID:25741868 | disease progression, ISO PMID:17242700 | susceptibility, ISO PMID:16510568; ISO PMID:17047088
- Cdk2: ISO PMID:9426687 | disease progression, ISO PMID:11585414
- Ccnh: ISO from CTD PMID:30705370
- Brca2: ISO from ClinVar PMID:10417300; ISO from ClinVar PMID:11389159; ISO from CTD PMID:17688236; 2 more | susceptibility, IAGP PMID:16964288
- Akt2: ISO PMID:16847462
- Kras: ISO from ClinVar PMID:15696205; ISO PMID:19430562; ISO from CTD PMID:21372221
- Lnpep: ISO PMID:15907336 | disease progression, ISO PMID:7446622
- Kansl1: ISO from CTD PMID:31043753
- Cdkn1a: ISO PMID:9006333
- Bcl9 (BCL9, transcription coactivator): ISO from CTD PMID:22024689
- Ednra: ISO from CTD PMID:25194819
- Cd40lg (CD40 ligand): disease progression, ISO PMID:20400704
- Kdr (kinase insert domain receptor): ISO PMID:16835828; ISO from CTD PMID:35917945
- Pak1: ISO PMID:16753589
- Folr1: ISO from CTD PMID:17466904
- Hdac1: ISO PMID:17387270 | disease progression, ISO PMID:18714364
- Ptgs2: ISO PMID:14766256 | disease progression, ISO PMID:18171606
- Hoxd9 (homeo box D9): ISO from CTD PMID:26075790
- Lrrc46 (leucine rich repeat containing 46): ISO from CTD PMID:31043753
- Amhr2: ISO PMID:19424576
- Igfbp3: ISO PMID:17332286 | disease progression, ISO PMID:16445635
- Mapk1: ISO from CTD PMID:16211241
- Cdh1: ISO from ClinVar PMID:11305955; ISO from ClinVar PMID:11747475; ISO PMID:15785075; 1 more | susceptibility, ISO PMID:18035404
- Ctnna1: ISO PMID:9522220
- Zeb1: ISO from CTD PMID:18622689
- Map2k4: disease progression, ISO PMID:16489030
- Notch2: ISO from ClinVar PMID:16773578
- Slc5a5: ISO from CTD PMID:12489024
- Aqp3: ISO from CTD PMID:18214481
- Rad51d: ISO from CTD PMID:21822267
- Cav1: ISO from CTD PMID:15674352
- Grik2: ISO from CTD PMID:30705370
- Ctnnb1: ISO from CTD PMID:22000491; ISO from ClinVar PMID:23033978 | disease progression, ISO PMID:15381903
- Amh: ISO PMID:19424576
- Pms2: ISO from ClinVar PMID:24033266
- Bap1: ISO from CTD PMID:25231345
- Gpr150 (G protein-coupled receptor 150): ISO from CTD PMID:17303177
- Sod2: ISO from CTD PMID:16179351
- Skp2: ISO from CTD PMID:19636294 | disease progression, ISO PMID:16525656
- Cyp1b1: ISO from CTD PMID:17372243
- Tubb3: ISO from CTD PMID:18497984
- Brip1: ISO from ClinVar PMID:16116423; ISO from CTD PMID:21964575 | susceptibility, ISO PMID:17342202
- Cadm1: severity, ISO PMID:16532039
- Tnfsf10: ISO from CTD PMID:21616060
- Alox12b: ISO from CTD PMID:30258081
- Srsf10: ISO from CTD PMID:21072693
- Plekhf1: ISO from CTD PMID:21397856
- Cd46: ISO PMID:12183422; ISO PMID:15726105 | disease progression, ISO PMID:17214367
- Dlc1: ISO from CTD PMID:15674352
- Stat3: ISO PMID:15771796; ISO from CTD PMID:21909139
- Tyms: ISO from CTD PMID:21795601
- Spdef: ISO from CTD PMID:18567002
- Chek2: ISO from ClinVar PMID:10617473 | susceptibility, ISO PMID:16828850; ISO PMID:17145815
- Spp1: ISO PMID:16428483
- Top1: ISO from CTD PMID:26207989
- Chmp4c: ISO from CTD PMID:23535730
- C1h19orf12: ISO from CTD PMID:21397856
- Hoxd1: ISO from CTD PMID:20852632
- Fgf1: ISO from CTD PMID:25174399
- Cd44 (CD44 molecule): ISO PMID:18091389
- Il6 (interleukin 6): ISO from CTD PMID:19401270
- Wnt7a: ISO from CTD PMID:25174399
- Muc16: ISO from CTD PMID:11706781
- Tp53: ISO from ClinVar PMID:10389749; ISO from GAD PMID:15118671; ISO from ClinVar PMID:29666004; 1 more
- Cdkn2a: ISO PMID:16773633 | disease progression, ISO PMID:17242700 | severity, ISO PMID:17493241
- Erbb3 (erb-b2 receptor tyrosine kinase 3): ISO PMID:18575766 | disease progression, ISO PMID:16896008
- Epcam: ISO from CTD PMID:20870202
- Wdr77: ISO from CTD PMID:22022581
- Selenbp1: ISO from CTD PMID:16380993
- Trmt11: ISO from CTD PMID:30705370
- Uri1: ISO from CTD PMID:21397856
- Alox5: ISO from CTD PMID:30258081
- Atm: ISO from ClinVar
- Ptgs1: ISO PMID:15867369
- Bnc2: ISO from CTD PMID:20852632
- Stk11: ISO from ClinVar PMID:25741868
- Tp53bp1: ISO from CTD PMID:30705370
- Map2k2: ISO PMID:18060073
- Inha: ISO PMID:10435065
- Ppp1cc: ISO from CTD PMID:21397856
- Rela (RELA proto-oncogene, NF-kB subunit): disease progression, ISO PMID:18314621
- Atg7: ISO from CTD PMID:28408137
- Ezh2: ISO from CTD PMID:35442568
- Fshr: ISO PMID:9100567
- Nectin2: ISO from CTD PMID:23758976
- Pten: ISO from ClinVar PMID:10232405; ISO from ClinVar PMID:10400993; ISO PMID:17418409; 1 more
- H19: disease progression, ISO PMID:10690526
- Pik3ca: ISO from CTD; ISO from ClinVar PMID:15016963; ISO PMID:16847462
- Erbb4: ISO PMID:18575766
- Bard1: ISO from ClinVar
- Yap1: ISO from CTD PMID:20947521
- Tp73: ISO PMID:10760569; ISO PMID:11051237 | disease progression, ISO PMID:12928725
- Tlr4: ISO from CTD PMID:21616060
- Ccl5: severity, ISO PMID:20400704
- Slc22a22: ISO from CTD PMID:30705370
- Anxa3: ISO from CTD PMID:21435174
- Desi2: ISO from CTD PMID:21667029
- Sack1a: ISO from CTD PMID:34931434
- Birc5: ISO from CTD PMID:15970709 | disease progression, ISO PMID:18171606; ISO PMID:18567002
- Rad51c: ISO from CTD PMID:20400964; ISO from ClinVar PMID:20400964
- Map2k1: ISO PMID:18060073
- Flt1 (Fms related receptor tyrosine kinase 1): ISO PMID:11448924; ISO PMID:11929819; ISO PMID:15350351
- Mapk3: ISO from CTD PMID:16211241
- Dok1: ISO from CTD PMID:21856257
- Areg: ISO PMID:12370739; ISO from CTD PMID:15313392
- Itga8: ISO from CTD PMID:17303177
- Fgfr2: ISO PMID:11593393
- Smarca4: ISO from CTD PMID:24658001; ISO from ClinVar PMID:25741868
- Mgp: ISO PMID:11358798
- Sulf1: ISO from CTD PMID:17310998
- Sparc: ISO PMID:17951402; ISO from CTD PMID:19177197
- Hras: onset, ISO PMID:9641239
- Bcl2l1: ISO PMID:17675586
- Fasn: ISO from CTD PMID:21442130
- Fgf8: ISO PMID:11072239
- Slc2a1: ISO from CTD PMID:20138251
- Pik3r1: ISO PMID:16847462
- Mki67: ISO from CTD PMID:21442130
- Akt1: ISO from CTD PMID:16211241; ISO from ClinVar PMID:17611497; ISO PMID:18955974
- Ccnd2: ISO from CTD PMID:17270028 | disease progression, ISO PMID:17270028
- Camkk2: ISO from CTD PMID:28634229
- Kit: disease progression, ISO PMID:15033665
- Trim16: ISO from CTD PMID:35442568
- Haus6: ISO from CTD PMID:31043753
- Galnt3: ISO from CTD PMID:34520102
- RT1-Db1: ISO PMID:18561316
- Erbb2: ISO from CTD PMID:10897039; ISO PMID:17987122; ISO PMID:18575766
- Sult1a1: ISO PMID:18497059
- Opcml: ISO from CTD
- Mecom: ISO from CTD PMID:23770046
- Braf: ISO PMID:18060073; ISO PMID:19955937
- Terc: disease progression, ISO PMID:14532990
- Cd274: ISO from CTD PMID:17360651
- Timp3: disease progression, ISO PMID:17009974
- Atf3: ISO from CTD PMID:15674352
- Hdac2: ISO PMID:17387270 | disease progression, ISO PMID:18714364
- St14: ISO PMID:16439987
- Cdk4: ISO PMID:17692085
- Msln: ISO from CTD PMID:11751476
- Vegfa: disease progression, ISO PMID:19509553
- Gsk3b: severity, ISO PMID:22455883
- Mmp2: susceptibility, ISO PMID:18424416
- Ereg: ISO from CTD PMID:15313392
- Klk10: ISO from CTD PMID:20686372
- Smad7: ISO PMID:11078792
- Met: ISO from CTD PMID:20661229
- Smad6: ISO PMID:11078792
- Myc (MYC proto-oncogene, bHLH transcription factor): ISO from CTD PMID:20852632
- Pou5f1: ISO PMID:17413979
- Hdac6: ISO from CTD PMID:19010849
- Sod1 (superoxide dismutase 1): ISO from CTD PMID:16179351
- Lrrc59: ISO from CTD PMID:30705370
- Crabp2: ISO from CTD PMID:35442568
- Brca1: ISO from ClinVar PMID:10090881; ISO from CTD PMID:10788334; ISO from ClinVar PMID:11102986; 1 more
- Ccne1: ISO from CTD PMID:21397856 | disease progression, ISO PMID:16116079; ISO PMID:17647260
- Nme2 (NME/NM23 nucleoside diphosphate kinase 2): ISO from CTD PMID:15674352
- Msh6: ISO from ClinVar PMID:18269114
- Skap1 (src kinase associated phosphoprotein 1): ISO from CTD PMID:20852632
- Atg5 (autophagy related 5): ISO from CTD PMID:28408137
- Atp7b: ISO from CTD PMID:12216079 | severity, ISO PMID:12216079
- Mcph1: ISO PMID:16872911 | severity, ISO PMID:24830737
- Fancf: ISO PMID:16418574 | disease progression, ISO PMID:18414472
- Nr5a1: ISO from CTD PMID:23291911
- Mre11: ISO from ClinVar PMID:25741868
- Ercc2: disease progression, ISO PMID:25881102
- Arl11 (ARF like GTPase 11): ISO from CTD PMID:17079447
- Bcl2: severity, ISO PMID:18006758
- Dnmt1 (DNA methyltransferase 1): susceptibility, ISO PMID:23666104
- Hoxd11: ISO from CTD PMID:17303177
- Rbl2: ISO from CTD PMID:16936753
- Prkn: ISO from CTD; ISO from ClinVar PMID:10072423; ISO from ClinVar PMID:12629236
- Msh2: ISO PMID:17983514; ISO from ClinVar PMID:18383312; ISO from CTD PMID:19032668
- Tp63: ISO from CTD PMID:21266360 | disease progression, ISO PMID:17998283
- mt-Cytb: ISO from ClinVar PMID:24667782
- Rassf1: ISO PMID:12222680
- Top2a: disease progression, ISO PMID:19270648
- Il6st: ISO from CTD PMID:11161848
- Egfr: ISO from CTD PMID:16211241; ISO PMID:18575766 | severity, ISO PMID:19058255
- Tert: ISO PMID:10652422; ISO PMID:17273731; ISO from CTD PMID:23535731
- Cdkn1b (cyclin-dependent kinase inhibitor 1B): ISO PMID:11376116; ISO from CTD PMID:16391232 | disease progression, ISO PMID:15701850

Shown not to apply (2):
- Map2k7 (mitogen activated protein kinase kinase 7)
- Phb1 (prohibitin 1)

Identifier: DOID:9002762
Synonyms: ovarian neoplasm; ovary neoplasm; ovary neoplasms; tumor of the ovary
Parent terms: is a ovarian disease; is a Female Genital Neoplasms; is a Endocrine Gland Neoplasms
Child terms with annotated genes: ovarian benign neoplasm (2); ovarian cancer (11269); Ovarian Granulosa Cell Tumor (1); Thecoma (1)
